Organism: Drosophila melanogaster
Source: FlyEnrichr library GO Biological Process GeneRIF Predicted zscore
Set type: genes predicted for the term from their co-expression with genes already linked to it

Genes (111):
- Acam (Androcam)
- achi (achintya)
- Ack (Activated Cdc42 kinase)
- Acp26Aa (Accessory gland protein 26Aa)
- Alas (Aminolevulinate synthase)
- Aldh (Aldehyde dehydrogenase)
- ATP6AP2 (ATPase H+ transporting accessory protein 2)
- ATP7 (ATP7)
- bb8 (big bubble 8)
- betaTub85D (beta-Tubulin at 85D)
- capu (cappuccino)
- Cdlc2 (Cytoplasmic dynein light chain 2)
- CG10298 (uncharacterized protein)
- CG14740 (uncharacterized protein)
- CG33791 (uncharacterized protein)
- chb (chromosome bows)
- CLIP-190 (Cytoplasmic linker protein 190)
- cmb (combover)
- cnn (centrosomin)
- Cp110 (Centriolar coiled coil protein 110kDa)
- CSN1a (COP9 signalosome subunit 1a)
- Cul3 (Cullin 3)
- CYLD (Cylindromatosis)
- Cyt-b5 (Cytochrome b5)
- Den1 (Deneddylase 1)
- Diap2 (Death-associated inhibitor of apoptosis 2)
- Drp1 (Dynamin related protein 1)
- Duba (Deubiquitinating enzyme A)
- eIF4E3 (eukaryotic translation initiation factor 4E3)
- Eno (Enolase)
- Erk7 (Extracellularly regulated kinase 7)
- exu (exuperantia)
- Gpo1 (Glycerophosphate oxidase 1)
- GstS1 (Glutathione S transferase S1)
- hmw (hemingway)
- Hsp60C (Heat shock protein 60C)
- HtrA2 (HTRA2-related serine protease)
- IscU (Iron-sulfur cluster assembly enzyme)
- Kap-alpha1 (karyopherin alpha1)
- kat-60L1 (katanin p60-like 1)
- kermit (kermit)
- Klp59C (Kinesin-like protein at 59C)
- Klp59D (Kinesin-like protein at 59D)
- knon (knotted onions)
- Lasp (lasp)
- Lkb1 (Lkb1 kinase)
- lobo (lost boys)
- loqs (loquacious)
- mAcon1 (Mitochondrial aconitase 1)
- MCPH1 (Microcephalin)
- mfrn (mitoferrin)
- Mhc (Myosin heavy chain)
- mib2 (mind bomb 2)
- mil (milkah)
- Miro (Mitochondrial Rho)
- mlt (mulet)
- Mpc1 (Mitochondrial pyruvate carrier)
- Mst77F (Male-specific transcript 77F)
- mtsh (mitoshell)
- Mul1 (Mitochondrial E3 ubiquitin protein ligase 1)
- mxt (mextli)
- Npl4 (Nuclear protein localization 4)
- Ntf-2r (Nuclear transport factor-2-related)
- orb2 (orb2)
- park (parkin)
- Pcmt (Protein-L-isoaspartate (D-aspartate) O-methyltransferase)
- Pcyt2 (Phosphocholine cytidylyltransferase 2)
- Pen (Pendulin)
- Pi4KIIalpha (Phosphatidylinositol 4-kinase II alpha)
- Pkd2 (Polycystic kidney disease 2)
- Prosalpha4T1 (Proteasome alpha4 subunit, Testis-specific 1)
- Prosalpha6T (Proteasome alpha6 subunit, Testis-specific)
- ProtB (Protamine B)
- Prx4 (Peroxiredoxin 4)
- RFeSP (Rieske iron-sulfur protein)
- Rhau (RHAU helicase)
- rho-7 (rhomboid-7)
- Root (Rootletin)
- Sac1 (Sac1 phosphatase)
- sals (sarcomere length short)
- Scsalpha1 (Succinyl-coenzyme A synthetase alpha subunit 1)
- SdhB (Succinate dehydrogenase, subunit B (iron-sulfur))
- Sirt2 (Sirtuin 2)
- Sirt4 (Sirtuin 4)
- Sod2 (Superoxide dismutase 2 (Mn))
- sra (sarah)
- Srpk79D (Serine-arginine protein kinase at 79D)
- Strip (Striatin interacting protein)
- Strn-Mlck (Stretchin-Mlck)
- sun (stunted)
- Taz (Tafazzin)
- tilB (touch insensitive larva B)
- tio (tiptop)
- toc (toucan)
- topi (matotopetli)
- Trap1 (Trap1)
- twin (twin)
- Ube3a (Ubiquitin protein ligase E3A)
- Ubi-p63E (Ubiquitin-63E)
- Uch (Ubiquitin carboxy-terminal hydrolase)
- Ucp4C (Uncoupling protein 4C)
- Ufd1 (Ubiquitin fusion-degradation 1-like)
- up (upheld)
- Usp47 (Ubiquitin specific protease 47)
- vis (vismay)
- wash (washout)
- wupA (wings up A)
- YME1L (YME1 like ATPase)
- yuri (yuri gagarin)
- Zasp52 (Z band alternatively spliced PDZ-motif protein 52)
- Zasp66 (Z band alternatively spliced PDZ-motif protein 66)

Set: cristae formation (GO:0042407)
